Organism: Homo sapiens
Source: KEA3, prePPI library
Content: binding partners predicted by PrePPI

Interacting proteins (146):
- AKT1 (AKT serine/threonine kinase 1)
- ARAF (A-Raf proto-oncogene, serine/threonine kinase)
- ATM (ATM serine/threonine kinase)
- AURKA (aurora kinase A)
- AURKC (aurora kinase C)
- BMX (BMX non-receptor tyrosine kinase)
- BRCA1 (BRCA1 DNA repair associated)
- BTK (Bruton tyrosine kinase)
- CAMK2A (calcium/calmodulin dependent protein kinase II alpha)
- CAMKK1 (calcium/calmodulin dependent protein kinase kinase 1)
- CAMKK2 (calcium/calmodulin dependent protein kinase kinase 2)
- CCNA1 (cyclin A1)
- CCNB1 (cyclin B1)
- CCND1 (cyclin D1)
- CCND2 (cyclin D2)
- CCND3 (cyclin D3)
- CCNE1 (cyclin E1)
- CCNI2 (cyclin I family member 2)
- CD8A (CD8 subunit alpha)
- CDK1 (cyclin dependent kinase 1)
- CDK11A (cyclin dependent kinase 11A)
- CDK13 (cyclin dependent kinase 13)
- CDK2 (cyclin dependent kinase 2)
- CDK5R1 (cyclin dependent kinase 5 regulatory subunit 1)
- CHEK1 (checkpoint kinase 1)
- CHUK (component of inhibitor of nuclear factor kappa B kinase complex)
- CLK1 (CDC like kinase 1)
- CSNK1A1 (casein kinase 1 alpha 1)
- CSNK1E (casein kinase 1 epsilon)
- CSNK2A1 (casein kinase 2 alpha 1)
- CSNK2A2 (casein kinase 2 alpha 2)
- DAPK1 (death associated protein kinase 1)
- DAPK2 (death associated protein kinase 2)
- DAPK3 (death associated protein kinase 3)
- EGFR (epidermal growth factor receptor)
- EP300 (EP300 lysine acetyltransferase)
- EPHB6 (EPH receptor B6)
- ERBB2 (erb-b2 receptor tyrosine kinase 2)
- ERBB3 (erb-b2 receptor tyrosine kinase 3)
- ESR2 (estrogen receptor 2)
- FGFR2 (fibroblast growth factor receptor 2)
- FYN (FYN proto-oncogene, Src family tyrosine kinase)
- GRK2 (G protein-coupled receptor kinase 2)
- GRK4 (G protein-coupled receptor kinase 4)
- GRK5 (G protein-coupled receptor kinase 5)
- GRK7 (G protein-coupled receptor kinase 7)
- GSK3A (glycogen synthase kinase 3 alpha)
- GSK3B (glycogen synthase kinase 3 beta)
- GUCY2F (guanylate cyclase 2F, retinal)
- IKBKB (inhibitor of nuclear factor kappa B kinase subunit beta)
- ITK (IL2 inducible T cell kinase)
- JAK1 (Janus kinase 1)
- JAK2 (Janus kinase 2)
- LATS1 (large tumor suppressor kinase 1)
- LATS2 (large tumor suppressor kinase 2)
- LIMK1 (LIM domain kinase 1)
- LYN (LYN proto-oncogene, Src family tyrosine kinase)
- MAP2K7 (mitogen-activated protein kinase kinase 7)
- MAP3K1 (mitogen-activated protein kinase kinase kinase 1)
- MAP3K10 (mitogen-activated protein kinase kinase kinase 10)
- MAP3K14 (mitogen-activated protein kinase kinase kinase 14)
- MAP3K19 (mitogen-activated protein kinase kinase kinase 19)
- MAP3K2 (mitogen-activated protein kinase kinase kinase 2)
- MAP3K20 (mitogen-activated protein kinase kinase kinase 20)
- MAP3K3 (mitogen-activated protein kinase kinase kinase 3)
- MAP3K4 (mitogen-activated protein kinase kinase kinase 4)
- MAP3K5 (mitogen-activated protein kinase kinase kinase 5)
- MAP3K7 (mitogen-activated protein kinase kinase kinase 7)
- MAP4K1 (mitogen-activated protein kinase kinase kinase kinase 1)
- MAPK6 (mitogen-activated protein kinase 6)
- MAPK8IP3 (mitogen-activated protein kinase 8 interacting protein 3)
- MAPKAPK5 (MAPK activated protein kinase 5)
- MARK2 (microtubule affinity regulating kinase 2)
- MARK3 (microtubule affinity regulating kinase 3)
- MAST1 (microtubule associated serine/threonine kinase 1)
- MAST4 (microtubule associated serine/threonine kinase family member 4)
- MKNK1 (MAPK interacting serine/threonine kinase 1)
- MKNK2 (MAPK interacting serine/threonine kinase 2)
- MYO3B (myosin IIIB)
- NEDD4 (NEDD4 E3 ubiquitin protein ligase)
- NEK5 (NIMA related kinase 5)
- NEK6 (NIMA related kinase 6)
- NEK8 (NIMA related kinase 8)
- NEK9 (NIMA related kinase 9)
- OXSR1 (oxidative stress responsive kinase 1)
- PAK1 (p21 (RAC1) activated kinase 1)
- PAK2 (p21 (RAC1) activated kinase 2)
- PAK4 (p21 (RAC1) activated kinase 4)
- PDGFRA (platelet derived growth factor receptor alpha)
- PDGFRB (platelet derived growth factor receptor beta)
- PDPK1 (3-phosphoinositide dependent protein kinase 1)
- PEAK1 (pseudopodium enriched atypical kinase 1)
- PHKG2 (phosphorylase kinase catalytic subunit gamma 2)
- PIK3R4 (phosphoinositide-3-kinase regulatory subunit 4)
- PIM1 (Pim-1 proto-oncogene, serine/threonine kinase)
- PKN1 (protein kinase N1)
- PLK1 (polo like kinase 1)
- PLK3 (polo like kinase 3)
- PLK4 (polo like kinase 4)
- PLS3 (plastin 3)
- PRKAA1 (protein kinase AMP-activated catalytic subunit alpha 1)
- PRKAA2 (protein kinase AMP-activated catalytic subunit alpha 2)
- PRKAB1 (protein kinase AMP-activated non-catalytic subunit beta 1)
- PRKACA (protein kinase cAMP-activated catalytic subunit alpha)
- PRKACB (protein kinase cAMP-activated catalytic subunit beta)
- PRKAR2A (protein kinase cAMP-dependent type II regulatory subunit alpha)
- PRKAR2B (protein kinase cAMP-dependent type II regulatory subunit beta)
- PRKCA (protein kinase C alpha)
- PRKCB (protein kinase C beta)
- PRKCD (protein kinase C delta)
- PRKCE (protein kinase C epsilon)
- PRKCG (protein kinase C gamma)
- PRKCI (protein kinase C iota)
- PRKCQ (protein kinase C theta)
- PRKCZ (protein kinase C zeta)
- PRKD1 (protein kinase D1)
- PSKH2 (protein serine kinase H2)
- PTK2B (protein tyrosine kinase 2 beta)
- PTK6 (protein tyrosine kinase 6)
- RAF1 (Raf-1 proto-oncogene, serine/threonine kinase)
- RET (ret proto-oncogene)
- RPS6KA1 (ribosomal protein S6 kinase A1)
- RPS6KA2 (ribosomal protein S6 kinase A2)
- RPS6KA3 (ribosomal protein S6 kinase A3)
- RPS6KA4 (ribosomal protein S6 kinase A4)
- RPS6KB1 (ribosomal protein S6 kinase B1)
- RPS6KL1 (ribosomal protein S6 kinase like 1)
- SPEG (striated muscle enriched protein kinase)
- SRC (SRC proto-oncogene, non-receptor tyrosine kinase)
- STAT1 (signal transducer and activator of transcription 1)
- STK11 (serine/threonine kinase 11)
- STK25 (serine/threonine kinase 25)
- STK33 (serine/threonine kinase 33)
- STK36 (serine/threonine kinase 36)
- STK4 (serine/threonine kinase 4)
- STK40 (serine/threonine kinase 40)
- TGFBR1 (transforming growth factor beta receptor 1)
- TNNI3K (TNNI3 interacting kinase)
- TRIB3 (tribbles pseudokinase 3)
- TRIM28 (tripartite motif containing 28)
- TSSK1B (testis specific serine kinase 1B)
- TSSK6 (testis specific serine kinase 6)
- WNK2 (WNK lysine deficient protein kinase 2)
- YWHAE (tyrosine 3-monooxygenase/tryptophan 5-monooxygenase activation protein epsilon)
- YWHAG (tyrosine 3-monooxygenase/tryptophan 5-monooxygenase activation protein gamma)
- YWHAQ (tyrosine 3-monooxygenase/tryptophan 5-monooxygenase activation protein theta)

Kinase: STK31 (serine/threonine kinase 31)
